pyrimidine nucleoside transmembrane transporter activity
Homo sapiens, Gene Ontology annotations

Enables the transfer of a pyrimidine nucleoside, a pyrimidine base covalently bonded to a ribose or deoxyribose sugar from one side of a membrane to the other.

Identifier: GO:0015214
Parent terms: is a nucleoside transmembrane transporter activity
Child terms with annotated genes: cytidine transmembrane transporter activity (4); uridine transmembrane transporter activity (6)
Aspect: molecular function
Evidence codes: IEA electronic annotation; IMP mutant phenotype

Genes annotated directly (2):
- SLC22A1 (solute carrier family 22 member 1): enables, IMP (has target start location external side of plasma membrane; has target end location cytoplasmic side of plasma membrane; occurs in brain microvascular endothelial cell; has input 1-methyl-4-phenyl-1,2,3,6-tetrahydropyridine; part of xenobiotic transport) PMID:20477935; IEA
- SLC22A2 (solute carrier family 22 member 2): enables, IMP (has target start location external side of plasma membrane; has target end location cytoplasmic side of plasma membrane; occurs in brain microvascular endothelial cell; has input 1-methyl-4-phenyl-1,2,3,6-tetrahydropyridine; part of xenobiotic transport) PMID:20477935; IEA

Further genes annotated to more specific terms (6):
- SLC28A1 (solute carrier family 28 member 1)
- SLC28A2 (solute carrier family 28 member 2)
- SLC28A3 (solute carrier family 28 member 3)
- SLC29A1 (solute carrier family 29 member 1 (Augustine blood group))
- SLC29A2 (solute carrier family 29 member 2)
- SLC29A3 (solute carrier family 29 member 3)
